GO term: chromosome, telomeric region
Species: Canis lupus familiaris
Database: Gene Ontology annotations
Description: The end of a linear chromosome, required for the integrity and maintenance of the end. A chromosome telomere usually includes a region of telomerase-encoded repeats the length of which rarely exceeds 20 bp each and that permits the formation of a telomeric loop (T-loop). The telomeric repeat region is usually preceded by a sub-telomeric region that is gene-poor but rich in repetitive elements. Some telomeres only consist of the latter part (for eg. D. melanogaster telomeres).
Identifier: GO:0000781
Parent terms: is a chromosomal region
Child terms with annotated genes: chromosome, subtelomeric region (1); chromosome, telomeric repeat region (12)
Aspect: cellular component
Evidence codes: IBA biological aspect of ancestor; IEA electronic annotation

Genes annotated directly (4):
- TP53BP1 (tumor protein p53 binding protein 1): colocalizes with, IEA | located in, IEA
- KASH5 (KASH domain containing 5): is active in, IBA | located in, IEA
- DCLRE1B (DNA cross-link repair 1B): is active in, IBA | located in, IEA
- MRE11 (MRE11 homolog, double strand break repair nuclease): colocalizes with, IEA | located in, IEA

Genes annotated directly: located in, IEA (69):
A0A8I3MCV7, ACD, ATRX, CBX5, CDK2, CHD4, CTC1, DAXX, DHX36, DMC1, DNA2, DOT1L, ERCC4, EZH2, FBXO47, HAT1, HDAC2, HMBOX1, KDM1A, LRWD1, MEN1, MTA2, MUS81, NABP1, NABP2,
NBN, NSMCE1, NSMCE2, NSMCE4A, PIF1, POT1, RAD50, RAD51, RAD51D, RBBP4, RECQL4, RIF1, RPA2, SETX, SIRT1, SIRT6, SMC5, SMC6, SMG6, STN1, SUN1, SUN2, TEN1, TEP1, TERB1,
TERB2, TERF1, TERF2, TERF2IP, TERT, TFIP11, TINF2, TNKS, TNKS2, UPF1, WRAP53, WRN, XRCC1, XRCC5, ZBTB10, ZBTB48, ZNF524, ZNF827, ZSCAN4

Genes annotated directly: colocalizes with, IEA (17):
- ATM (ATM serine/threonine kinase)
- BLM (BLM RecQ like helicase)
- CBX1 (chromobox 1)
- CHEK2 (checkpoint kinase 2)
- FEN1 (flap structure-specific endonuclease 1)
- H2AX (H2A.X variant histone)
- LRIF1 (ligand dependent nuclear receptor interacting factor 1)
- ORC1 (origin recognition complex subunit 1)
- PPP1R10 (protein phosphatase 1 regulatory subunit 10)
- RAD17 (RAD17 checkpoint clamp loader component)
- SLX4 (SLX4 structure-specific endonuclease subunit)
- SMCHD1 (structural maintenance of chromosomes flexible hinge domain containing 1)
- THOC1 (THO complex subunit 1)
- THOC3 (THO complex subunit 3)
- THOC7 (THO complex subunit 7)
- WDR82 (WD repeat domain 82)
- WRNIP1 (WRN helicase interacting protein 1)
